Organism: Homo sapiens
Source: DSigDB
Evidence: PubChem bioassay activity

Targets (2):
- ESR1 (estrogen receptor 1): Potency 50.5893 uM; ER Potency (uM) 56.8275 uM
- NFE2L2 (NFE2 like bZIP transcription factor 2): Potency 31.9201 uM; Ratio Potency (uM) 34.1484 uM; Potency 54.4827 uM

Compound: 1,3-Dinitrobenzene
